Gene list: production of small rna involved in gene silencing by rna
Species: Homo sapiens
Database: Harmonizome dataset GO Biological Process Annotations
Description: The process in which a double-stranded RNA precursor is processed into short (20-30 nt) fragments. RNA cleavage is catalyzed by a Dicer endonuclease. (Gene Ontology, GO_0070918)
Link: http://amigo.geneontology.org/amigo/term/GO:0070918
Set type: biological process
Association: gene-biological process associations from curated gene annotations
Measurement: association by literature curation

Genes (10):
AGO1 AGO2 AGO3 AGO4 DICER1 PRKRA RBM3 SNIP1 TARBP2 TERT
